# SYNDROMIC INTELLECTUAL DISABILITY

Organism: Homo sapiens
Source: Enrichr library ClinVar 2025
Set type: genes associated with a disease
Resource: https://www.ncbi.nlm.nih.gov/clinvar/

Genes (14):
ADARB1, ASXL2, ASXL3, BPTF, CDK13, H1-4, KANSL1, KIF1A, MAPT, MTSS2, NSD2, PHIP, PIGL, PUF60
